Transcription factor: ZBTB8A (zinc finger and BTB domain containing 8A)
Species: Homo sapiens
Database: ChEA3 tissue library, pancreas
Content: genes co-expressed with the factor in samples of this tissue

Co-expressed genes (300):
ZNF713, ZNF383, TMEM266, ZNF70, ZNF665, ZNF556, NANOG, TCF23, MORN3, MRPS17P1, LRRC57, AC156455.2, TSPAN10, ZNF891, CTD-2521M24.4, CRX, C2orf92, AC073065.3, RP11-229P13.2, NPFFR1, C5AR2, GABPB2, IGHVII-30-43, ZNF26, ZNF814,
ZNF527, GPR82, SCAND2P, FCAR, CEACAM22P, CFAP97D1, FAM227A, RPLP0P2, SLC52A1, PAAF1, ATP1A4, ZBTB8B, CATSPER2, RILPL1, USHBP1, PCBD2, MPV17L, YIPF4, CYP1A2, TSLIG3C, ARSG, ZNF793, ZNF283, ABHD1, AP4S1,
YWHAQP5, CFAP74, NEK5, ZNF506, CTC-281F24.3, RBM22P2, SAG, NMNAT1, SLC36A2, AC110926.4, PSPN, TRIM73, RP11-111M22.2, ZNF101, COLEC12, PINLYP, TAF8, ZNF169, XPNPEP3, GTF2IRD2, DNAAF1, HAMP, ZNF7, RPS6KA5, NRDE2,
CA5A, SPATA33, HINFP, SLC25A45, MYCBPAP, SPN, ZBTB25, SLC35E3, LRIG2, SLC26A8, OR7D2, DAND5, PCDHGA6, ZNF829, EFCAB11, RP11-286N22.8, OPA3, KCTD19, MRNIP, DFFB, OPHN1, TMEM52B, SPRYD4, CTC-479C5.12, ZNF765,
AF111168.1, IZUMO2, XKR9, CICP27, IL12RB1, KCNG4, C3orf62, GK5, DRAXIN, AL353898.1, SLC2A11, USP8, PDZD7, ODF2L, CCL16, NUBPL, ZNF8, HYKK, PCDHGA8, ZNF785, LINC02210, ZNF791, IDO2, CHST12, ZC3H8,
CCDC122, TMEM116, ADGRD2, ADIPOQ, SRGAP1, BORCS8, RAD51D, GPALPP1, KIF6, CLNK, RP11-468E2.4, PPP5D1P, SFXN2, ACSF3, FAM221A, SLC13A4, LRRC2, TNFRSF9, LRMDA, FBXW10, CATSPERG, ZC3H12D, AC111200.2, RP11-809N15.3, CTC-539A10.7,
HERC2P8, SLC60A2, TVP23C, RNF115, PDE6A, HERC2P5, CYP4F8, ZNF347, ZNF557, DMAC2L, C4orf36, P2RX7, TSEN2, STAG3L2, ADAMTSL3, SLC35A3, NUPR1, SCAI, TBC1D8B, ZNF716, TRIM52, SEPTIN7P2, TRMT9B, IL40, NOPCHAP1,
ZNF674, ZNF37BP, ASB18, AC004813.1, PEX26, CCNB3P1, RP11-44D5.1, SLC9A4, PRSS27, RHBG, LRTOMT, INPP5B, TMEM212, LA16C-431H6.6, RPAP2, ZNF440, ZNF490, AP006285.1, AP006285.2, RP11-124D2.7, TCEANC2, KIAA1328, GUSBP2, TMEM192, GPR155,
MAPKAPK5, FBXW12, ZBTB3, WNT9B, ZNF233, CCDC90B, METTL2B, PIGL, PRR23C, MIPOL1, CROCCP3, RP11-252A24.2, SLC25A16, INTU, AL136097.1, SFT2D2, RP11-570L14.1, POU5F1B, RP11-270M14.1, ZNF605, CCDC30, P2RX5-TAX1BP3, MYLK3, RP11-648O15.1, RPL32P3,
FAM228B, ELMOD3, PLA2G2C, RP3-449O17.1, ZNF321P, NIBAN3, GSG1, CFLAR, FBXO22, HERC2P9, LYPD5, TLCD2, BNIP3P28, N4BP2L2, BCAS4, EFHC1, DRC8, RPS6P20, LRRD1, CASP16P, ASTN2, AC016712.1, PLEKHD1, RNF222, CRYBB2P1,
RP11-583F2.1, ZNF273, DHODH, RNFT2, POU5F2, BLOC1S6, ZNF554, AGO3, ASB3, ETFBKMT, TAS2R4, IHO1, IZUMO1, ZNF419, ASPA, SLC71A3P, DOCK8-AS1, CENATAC, ZNF611, ARL17B, DNASE1, FBXO15, KPNA5, MAS1, ZNF382,
RPSAP36, AC017081.1, AC017081.3, FBXL20, ZNF714, SCLY, ZSCAN30, C2orf81, CTB-159G17.3, ADAM32, TMEM78, ZNF789, STRC, CYP20A1, PXMP4, SLFN12L, MROH7, RP11-566K19.12, UBE2Q2P1, CYP3A43, PABIR3, TRPV3, CCDC200, MGC2752, SLC51A
